Organism: Homo sapiens
Source: Harmonizome dataset NURSA Protein-Protein Interactions
Set type: interacting protein
Association: protein-protein associations by co-occurrence of proteins in complexes recovered using IP-MS
Measurement: protein complex by immuno-precipitation followed by mass spectrometry

Genes (2):
- TAF4 (TATA-box binding protein associated factor 4)
- TAF6 (TATA-box binding protein associated factor 6)

Gene set: TAF5
TAF5 RNA polymerase II, TATA box binding protein (TBP)-associated factor, 100kDa. Initiation of transcription by RNA polymerase II requires the activities of more than 70 polypeptides. The protein that coordinates these activities is transcription factor IID (TFIID), which binds to the core promoter to position the polymerase properly, serves as the scaffold for assembly of the remainder of the transcription complex, and acts as a channel for regulatory signals. TFIID is composed of the TATA-binding protein (TBP) and a group of evolutionarily conserved proteins known as TBP-associated factors or TAFs. TAFs may participate in basal transcription, serve as coactivators, function in promoter recognition or modify general transcription factors (GTFs) to facilitate complex assembly and transcription initiation. This gene encodes an integral subunit of TFIID associated with all transcriptionally competent forms of that complex. This subunit interacts strongly with two TFIID subunits that show similarity to histones H3 and H4, and it may participate in forming a nucleosome-like core in the TFIID complex. [provided by RefSeq, Jul 2008] (NCBI Entrez Gene Database, 6877)
Link: http://www.ncbi.nlm.nih.gov/gene/6877
